Human papillomavirus 37: curated Gene Ontology annotations
Source: UniProt-GOA
Evidence codes: IPI physical interaction

protein binding (molecular function, GO:0005515)
- E7 (Protein E7): enables, IPI with UniProtKB:O15111 PMID:22776252
